GeneRIF Biological Term Annotations
Organism: Homo sapiens
Source: Harmonizome
Statements describing functions of genes distilled from biomedical publications

F3, ITGA2B (tfpositive)
BRCA1, BRCA2 (brca2c7988atpglu2663val)
CD8A, TOX (tox; thymocyte selection-associated high mobility group box. The protein encoded by this gene contains a HMG box DNA binding domain. HMG boxes are found in many eukaryotic proteins involved in chromatin assembly, transcription and replication. This protein may function to regulate T-cell development.[provided by RefSeq, Apr 2009] (NCBI Entrez Gene Database, 9760))
IFNG, IL17A, IL22, IL26, STAT1, STAT3 (il26; Interacting selectively and non-covalently with the interleukin-26 receptor. (Gene Ontology, GO_0045522))
PRKRA, SGCE, TOR1A (dyt16)
CMKLR1, KLK7, RARRES2 (cmklr1; chemerin chemokine-like receptor 1.  (NCBI Entrez Gene Database, 1240))
GRK2, SAG, TRHR (thyrotropinreleasing)
TP53, ZNF415 (znf415; zinc finger protein 415.  (NCBI Entrez Gene Database, 55786))
ANP32B, KLF5 (anp32b; acidic (leucine-rich) nuclear phosphoprotein 32 family, member B.  (NCBI Entrez Gene Database, 10541))
PAN3, TOB1 (pan3; PAN3 poly(A) specific ribonuclease subunit.  (NCBI Entrez Gene Database, 255967))
AKAP5, GRIA1 (kn62)
XYLT1, XYLT2 (xylotransferase)
ALKBH1, HBB, MAPK8 (depurination; The disruption of the bond between the sugar in the backbone and the A or G base, causing the base to be removed and leaving a depurinated sugar. (Gene Ontology, GO_0045007))
CD7, IL2, IL2RA, PAEP, SIGLEC6 (gda; guanine deaminase. This gene encodes an enzyme responsible for the hydrolytic deamination of guanine. Studies in rat ortholog suggest this gene plays a role in microtubule assembly. Multiple transcript variants encoding different isoforms have been found for this gene. [provided by RefSeq, Nov 2011] (NCBI Entrez Gene Database, 9615))
MIR150, MIR374A, SRCIN1 (srcin1; SRC kinase signaling inhibitor 1.  (NCBI Entrez Gene Database, 80725))
CYP3A4, GSTP1 (cyp3a418)
ACP1, G6PD (favism)
H2AZ1, PDGFRB, VEGFA, ZNF24 (znf24; zinc finger protein 24.  (NCBI Entrez Gene Database, 7572))
AURKB, RASSF5, RASSF6, RASSF7 (rassf7; Ras association (RalGDS/AF-6) domain family (N-terminal) member 7.  (NCBI Entrez Gene Database, 8045))
IL10, IL6 (d096)
APOBEC3G, OGG1, POLD1, TOP1 (distributive)
KCNJ12, KCNJ2, KCNJ3, KCNJ6 (andersen)
IFIT1, IFIT5, IL12B, TICAM1 (ifit5; interferon-induced protein with tetratricopeptide repeats 5.  (NCBI Entrez Gene Database, 24138))
MT1A, MTF1, SLC11A2, SLC7A5 (lat1dmt1mtf1mt1a)
SNHG32, PRRC2A, ZBTB12 (zbtb12; zinc finger and BTB domain containing 12.  (NCBI Entrez Gene Database, 221527))
CDKN1B, PPM1H (ppm1h; protein phosphatase, Mg2+/Mn2+ dependent, 1H.  (NCBI Entrez Gene Database, 57460))
AKR1C3, HSD17B12, HSD17B7 (plys183arg)
CLVS1, CLVS2 (clavesin)
CTCFL, SBSN (sbsn; suprabasin.  (NCBI Entrez Gene Database, 374897))
APH1A, APP, NCSTN, OCIAD2, PIN1 (c99)
